RPL13P12 (Homo sapiens): relations recorded in curated interaction databases

RPL13P12 interacts with CAND1 (BioGRID) [PMID 21145461]; CEP250 (BioGRID) [PMID 23443559]; COPS5 (BioGRID) [PMID 21145461]; CUL1 (BioGRID) [PMID 21145461]; CUL2 (BioGRID) [PMID 21145461]; CUL3 (BioGRID) [PMID 21145461]; RAD21 (BioGRID) [PMID 22145905]; RPA1 (BioGRID) [PMID 24332808]; RPA2 (BioGRID) [PMID 24332808]; RPA3 (BioGRID) [PMID 24332808].